GO term: cellular response to chemokine
Species: Gallus gallus
Database: Gene Ontology annotations
Description: Any process that results in a change in state or activity of a cell (in terms of movement, secretion, enzyme production, gene expression, etc.) as a result of a chemokine stimulus.
Identifier: GO:1990869
Parent terms: is a cellular response to cytokine stimulus; is a response to chemokine
Child terms with annotated genes: chemokine-mediated signaling pathway (37)
Aspect: biological process
Evidence codes: IBA biological aspect of ancestor; IEA electronic annotation; ISS sequence or structural similarity

Genes annotated directly (2):
- LRCH1 (leucine rich repeats and calponin homology domain containing 1): involved in, IBA; IEA
- RIPOR2 (RHO family interacting cell polarization regulator 2): involved in, ISS

Genes annotated directly: involved in, IEA (6):
- DOCK8 (dedicator of cytokinesis 8)
- DUSP1 (dual specificity phosphatase 1)
- SLC12A2 (solute carrier family 12 member 2)
- STK39 (serine/threonine kinase 39)
- WNK1 (WNK lysine deficient protein kinase 1)
- ZC3H12A (zinc finger CCCH-type containing 12A)

Further genes annotated to more specific terms (35):
SH2B3, CCLI8, CXCR4, CCR2, A0A8V1A8S3, CCL31, CCL30B, CXCRL, CXCR5, THPO, CCR4, MPL, CCR8L, JAK2, CCR6, XCR1, CCLL33, PTK2B, E1BVU0, CCR7, A0A8V0ZI85, GNAI1, CCR9, CCR8, ACKR4,
A0A8V1AJP1, GPR75, WBP1L, CX3CR1, CCL29, ACKR3, CCR5, CX3CL1, ENTREP1, RBM15
